Lid2 complex
Candida albicans SC5314, Gene Ontology annotations

A protein complex involved in regulation of chromatin remodeling. In Schizosaccharomyces the complex contains Lid2, Ash2, Jmj3, Snt2, and Sdc1.

Identifier: GO:0048189
Parent terms: is a nuclear protein-containing complex
Aspect: cellular component
Evidence codes: IBA biological aspect of ancestor; IEA electronic annotation

Genes annotated directly (3):
- ASH2 (Ash2p): part of, IEA
- CAALFM_C105750CA (uncharacterized protein): part of, IEA
- CAALFM_C405740CA (DNA-binding E3 ubiquitin-protein ligase): part of, IEA; IBA
